# autosomal dominant intellectual developmental disorder 76

Organism: Xenopus laevis
Source: Alliance of Genome Resources disease annotations
Evidence codes: IEA electronic annotation

An autosomal dominant intellectual developmental disorder that is characterized by developmental delay, mildly to severely impaired intellectual development with speech and language deficits, and autism and that has material basis in heterozygous mutation in the MARK2 gene on chromosome 11q13.

Associated genes (2):
- mark2.L (microtubule affinity regulating kinase 2 L homeolog): implicated via orthology, IEA based on MARK2 (Hsa)
- mark2.S (microtubule affinity regulating kinase 2 S homeolog): implicated via orthology, IEA based on MARK2 (Hsa)

Identifier: DOID:0081468
Synonyms: INTELLECTUAL DEVELOPMENTAL DISORDER, AUTOSOMAL DOMINANT 76; obsolete autosomal dominant intellectual developmental disorder 76
Parent terms: is a autosomal dominant intellectual developmental disorder
